# M2L

Organism: Caenorhabditis elegans
Source: WormBase anatomy annotations

Pharyngeal motorneurons

Genes expressed here (34):
- C10C6.7 (uncharacterized protein): WBPaper00049336 | enriched, WBPaper00061651; WBPaper00065841
- ceh-34 (Homeobox protein ceh-34): WBPaper00037049; WBPaper00060123 | enriched, WBPaper00061651; WBPaper00065841
- cysl-1 (Cysteine synthase 1): WBPaper00040881
- dkf-1 (Serine/threonine-protein kinase dkf-1): WBPaper00027322
- exc-7 (RRM domain-containing protein): WBPaper00058767
- flp-18 (SVPGVLRF-amide 3): WBPaper00006174; WBPaper00024197
- flp-21 (GLGPRPLRF-amide): WBPaper00006174; WBPaper00024197; WBPaper00033058; 1 more | enriched, WBPaper00061651; WBPaper00065841
- gpla-1 (Bursicon): WBPaper00035174 | enriched, WBPaper00061651; WBPaper00065841
- ins-27 (INSulin related): WBPaper00061409
- inx-12 (Innexin-12): WBPaper00034741
- inx-13 (Innexin): WBPaper00034741
- irx-1 (Putative iroquois-class homeodomain protein irx-1): WBPaper00060123 | enriched, WBPaper00065841
- lin-41 (Protein lin-41): WBPaper00061922
- lury-1 (LURY-1-2): WBPaper00052980 | enriched, WBPaper00061651; WBPaper00065841
- ncam-1 (NCAM (neural cell adhesion molecule) homolog): WBPaper00033047
- nlp-13 (Neuropeptide-Like Protein): WBPaper00004975 | enriched, WBPaper00061651; WBPaper00065841
- nlp-3 (Neuropeptide-Like Protein): WBPaper00004975 | enriched, WBPaper00065841
- pac-1 (GTPase-activating protein pac-1;PH domain-containing protein;Rho-GAP domain-containing protein): WBPaper00002318
- paqr-2 (Adiponectin receptor protein): WBPaper00039827
- pnc-1 (nicotinamidase): WBPaper00045161
- ric-19 (Resistance to inhibitors of cholinesterase protein 19): WBPaper00004371; WBPaper00006025
- rig-5 (Ig-like domain-containing protein): enriched, WBPaper00065841 | uncertain, WBPaper00033047
- rig-6 (Contactin rig-6): WBPaper00041705 | enriched, WBPaper00061651; WBPaper00065841
- ser-7 (G-protein coupled receptors family 1 profile domain-containing protein): WBPaper00026843 | enriched, WBPaper00061651; WBPaper00065841
- tbx-2 (T-box protein 2): WBPaper00006381 | enriched, WBPaper00061651; WBPaper00065841
- ten-1 (EGF-like domain-containing protein;Teneurin-1;Tox-GHH domain-containing protein): WBPaper00036313 | enriched, WBPaper00065841
- trxr-1 (Thioredoxin reductase 1;thioredoxin-disulfide reductase): WBPaper00041336 | enriched, WBPaper00061651
- ttx-1 (Homeobox protein ttx-1): WBPaper00060123 | enriched, WBPaper00065841
- unc-17 (Vesicular acetylcholine transporter unc-17): WBPaper00045312; WBPaper00049020; WBPaper00060815 | enriched, WBPaper00065841
- unc-46 (Lysosome-associated membrane glycoprotein 5): WBPaper00050266
- unc-47 (Vesicular GABA transporter): WBPaper00050266
- unc-7 (Innexin;Innexin unc-7): WBPaper00047129
- unc-8 (Degenerin unc-8): WBPaper00060815
- zig-4 (Zwei Ig domain protein zig-4): WBPaper00005064

Genes expressed here: WBPaper00060123 (14):
- ceh-38 (Homeobox protein ceh-38;One cut domain family member)
- ceh-100 (Homeobox domain-containing protein)
- ceh-21 (Homeobox protein ceh-21)
- ceh-89 (Homeodomain-only protein)
- ceh-41 (Homeobox domain-containing protein)
- zag-1 (Zinc finger E-box-binding homeobox protein zag-1)
- ceh-58 (Homeobox domain-containing protein)
- ceh-48 (One cut domain family member)
- ceh-88 (Homeobox domain-containing protein)
- ceh-74 (Homeobox domain-containing protein)
- ceh-44 (Homeobox protein cut-like ceh-44)
- ceh-30 (Homeobox protein ceh-30)
- ceh-39 (Homeobox protein ceh-39)
- ceh-82 (Homeobox domain-containing protein)

Genes expressed here: enriched, WBPaper00061651; WBPaper00065841 (51):
ins-18, hot-1, Y75B8A.33, ncs-6, T19C3.3, cwf-19L1, nssp-2, kin-36, flp-34, flp-13, T26C5.4, skr-2, nlp-35, znf-474, eya-1, Y9D1A.2, sul-2, F54E4.3, col-76, F14B6.2, C06E4.2, nlp-71, Y72A10A.1, irk-1, AH9.6,
F55D12.5, F57B7.2, hrg-14, gpx-1, nhr-236, lgc-40, ajm-1, zig-5, glb-24, dig-1, lag-1, W05G11.8, Y38H6C.20, nssp-90, lgc-33, lim-9, htrl-1, dma-1, B0361.4, ssp-28, clh-2, twk-43, nssp-5, nssp-41, nlp-79,
nlp-62

Genes expressed here: enriched, WBPaper00061651 (114):
- rps-14 (Small ribosomal subunit protein uS11)
- rpl-35 (Large ribosomal subunit protein uL29)
- rpl-41.2 (60S ribosomal protein L41)
- MTCE.7
- rpl-32 (60S ribosomal protein L32)
- ND4 (NADH dehydrogenase subunit 4)
- dpy-20 (Protein dumpy-20)
- rps-18 (Small ribosomal subunit protein uS13)
- rpl-11.2 (Large ribosomal subunit protein uL5B)
- rps-26 (Small ribosomal subunit protein eS26)
- rpl-36 (Large ribosomal subunit protein eL36)
- rack-1 (Small ribosomal subunit protein RACK1)
- F59C12.4 (uncharacterized protein)
- rps-27A (Ubiquitin-like protein 1)
- rpl-18A (Large ribosomal subunit protein eL20)
- rps-10 (Plectin/eS10 N-terminal domain-containing protein)
- rpl-24 (Large ribosomal subunit protein eL24)
- rpl-3 (Large ribosomal subunit protein uL3)
- rps-7 (Small ribosomal subunit protein eS7)
- unc-1 (Band 7 domain-containing protein;Protein unc-1)
- rpl-31 (Large ribosomal subunit protein eL31)
- rpl-6 (Large ribosomal subunit protein eL6)
- linc-7 (ncRNA)
- nosr-1 (BZIP domain-containing protein)
- hsp-90 (Heat shock protein 90)
- rps-27 (Small ribosomal subunit protein eS27)
- eat-6 (Sodium/potassium-transporting ATPase subunit alpha)
- rpl-36A (Large ribosomal subunit protein eL42)
- cka-2 (Choline kinase A2)
- rpl-8 (Large ribosomal subunit protein uL2)
- rplp-0 (Large ribosomal subunit protein uL10)
- rps-9 (Small ribosomal subunit protein uS4)
- rps-19 (Small ribosomal subunit protein eS19)
- rpn-11 (26S proteasome non-ATPase regulatory subunit 14)
- rpl-35A (Large ribosomal subunit protein eL33)
- rps-24 (Small ribosomal subunit protein eS24)
- rpl-37.2 (Large ribosomal subunit protein eL37)
- W03G11.4 (uncharacterized protein)
- lep-5 (ncRNA)
- ric-4 (Synaptosomal-associated protein)
- T28D9.1 (uncharacterized protein)
- rpl-37A (Large ribosomal subunit protein eL43)
- ZK792.7 (Calcineurin-like phosphoesterase domain-containing protein;Inner membrane protein)
- rps-4 (Small ribosomal subunit protein eS4)
- ubq-2 (Ubiquitin)
- msa-1 (uncharacterized protein)
- atp-6
- let-858 (Pre-mRNA-splicing factor CWC22 homolog)
- rps-23 (Small ribosomal subunit protein uS12)
- rpl-37.1 (Ribosomal protein L37)
- C05G5.7 (uncharacterized protein)
- rplp-2.1 (Large ribosomal subunit protein P2)
- rpsa-1 (Small ribosomal subunit protein uS2)
- rps-25 (Small ribosomal subunit protein eS25)
- rpl-39 (Large ribosomal subunit protein eL39)
- par-5 (14-3-3 domain-containing protein;14-3-3-like protein 1)
- rps-11 (Small ribosomal subunit protein uS17)
- rps-15 (Small ribosomal subunit protein uS19)
- rpl-15 (Large ribosomal subunit protein eL15)
- unc-54 (Myosin-4)
- rpl-19 (Large ribosomal subunit protein eL19)
- nssp-70 (Protein sleepless)
- rps-8 (Small ribosomal subunit protein eS8)
- rpl-13A (Large ribosomal subunit protein uL13)
- rpl-5 (Large ribosomal subunit protein uL18)
- rps-28 (Small ribosomal subunit protein eS28)
- rps-3A (Small ribosomal subunit protein eS1)
- rpl-27A (Large ribosomal subunit protein uL15)
- cla-1 (Protein clarinet)
- R08D7.4 (Complex 1 LYR protein domain-containing protein;Complex1_LYR_dom domain-containing protein)
- rpl-18 (Large ribosomal subunit protein eL18)
- Y116F11A.6 (CARD domain-containing protein)
- cyn-7 (Peptidyl-prolyl cis-trans isomerase 7)
- ran-1 (GTP-binding nuclear protein ran-1)
- rpl-30 (Large ribosomal subunit protein eL30)
- ndfl-4
- rpl-21 (Large ribosomal subunit protein eL21)
- fau-1 (Ubiquitin-like domain-containing protein)
- C53C7.5 (pseudo)
- rpl-17 (Large ribosomal subunit protein uL22)
- R02F2.1 (Cyclin-like domain-containing protein)
- rplp-2.2 (Large ribosomal subunit protein P2)
- rps-3 (Small ribosomal subunit protein uS3)
- rps-6 (Small ribosomal subunit protein eS6)
- ND6 (NADH dehydrogenase subunit 6)
- bug-1 (EGF-like domain-containing protein)
- rps-13 (Small ribosomal subunit protein uS15)
- rpl-29 (60S ribosomal protein L29)
- rpl-23 (Large ribosomal subunit protein uL14)
- rps-21 (Small ribosomal subunit protein eS21)
- rps-15A (Ribosomal Protein, Small subunit)
- rpl-10L (Large ribosomal subunit protein uL16)
- lin-42 (PAS domain-containing protein;Period protein homolog lin-42)
- his-72 (Histone H3.3 type 2)
- rpl-26 (Large ribosomal subunit protein uL24)
- rpl-4 (Large ribosomal subunit protein uL4)
- T02E9.5 (uncharacterized protein)
- rpl-22 (Large ribosomal subunit protein eL22)
- rpl-9 (Large ribosomal subunit protein uL6)
- C08G9.1 (Activin_recp domain-containing protein)
- rpl-7 (Large ribosomal subunit protein uL30)
- rpl-34 (Large ribosomal subunit protein eL34)
- rpl-13 (Large ribosomal subunit protein eL13)
- rps-2 (Small ribosomal subunit protein uS5)
- ZK380.6 (uncharacterized protein)
- rps-29 (Small ribosomal subunit protein uS14)
- rpl-14 (Large ribosomal subunit protein eL14)
- rps-17 (Small ribosomal subunit protein eS17)
- rpl-10a (Large ribosomal subunit protein uL1)
- rpl-38 (Large ribosomal subunit protein eL38)
- rpl-28 (Large ribosomal subunit protein eL28)
- rps-5 (Small ribosomal subunit protein uS7)
- C15H9.9 (Protein sleepless)
- unc-119 (Protein unc-119)

Genes expressed here: enriched, WBPaper00065841 (299):
aat-1, abhd-11.1, abt-4, acbp-6, ace-3, acr-14, acr-18, acr-19, acy-2, aex-2, AH9.1, amt-3, amx-2, arp-6, atln-2, avr-15, B0024.3, B0507.3, bed-2, best-22, bnc-1, C01C4.3, C01H6.8, C03A3.2, C04A11.2,
C05D12.7, C05E11.3, C06G3.3, C08F11.10, C08G5.6, C08G5.7, C08G9.2, C09F12.3, C10B5.3, C10E2.5, C15B12.4, C15B12.8, C16B8.2, C16B8.4, C18B12.10, C30A5.16, C33B4.4, C34B4.3, C35D10.12, C41G7.13, C46C2.3, C50B8.4, C50B8.5, C50B8.6, C54E4.1,
C54E4.4, C56G2.4, cah-6, cal-8, calm-1, ccb-1, CD4.1, ceh-45, cepr-104.1, cha-1, citk-1, clec-258, clec-90, cnp-2, col-182, col-75, cpx-2, crb-1, crb-3, crim-1, cutl-22, cwn-2, D1053.3, D2023.1, D2096.6,
dct-16, dhrr-1, dhs-17, dlg-1, dmsr-2, dnj-25, dop-1, drn-1, efn-2, egl-17, egl-47, elks-1, exc-5, exc-9, exp-2, F08G5.3, F13H10.1, F13H6.5, F14D7.4, F15G9.5, F19C7.8, F19D8.2, F20D12.7, F20D6.10, F22B5.4,
F23C8.13, F25H5.2, F26E4.7, F26F2.8, F28C6.5, F28F5.4, F29B9.12, F31B12.3, F31E3.2, F32B4.2, F32B4.5, F35D2.3, F38B6.2, F41C3.8, F42A9.6, F46A8.13, F49E11.2, F52A8.3, F53G12.8, F54C1.6, F54F12.2, F55C10.5, F55C5.6, fbxc-41, fbxc-57,
flp-15, flp-22, frpr-16, frpr-7, gar-3, gei-13, glb-16, glb-20, glb-33, glc-2, glna-3, glo-2, glr-10, glr-8, gopc-1, gst-23, H03E18.2, H10D18.5, H11E01.2, H23L24.1, hil-7, hot-7, hot-9, igcm-2, iglr-1,
ins-10, itr-1, K01A12.3, K01B6.3, K01F9.2, K02E10.6, K03A1.4, K04G2.12, K09H11.6, K10B4.3, K11C4.2, let-522, lgc-10, lgc-18, lgc-30, lgc-5, lgc-6, lgc-7, lgc-8, lin-1, linc-139, lron-12, lron-15, lst-4, M02A10.1,
M7.12, M7.8, max-1, mgl-1, mig-39, mtcl-1, nab-1, ncr-1, ncs-1, ncs-5, ncx-4, nhr-222, nhr-35, nhx-4, nlp-10, nlp-11, nlp-82, nmgp-1, npr-1, npr-17, npr-27, npr-29, nsph-1.1, nssp-11, nssp-13,
nssp-38, nssp-40, nssp-56, nssp-66, nssp-68, nssp-83, nxnr-1, pag-3, pbo-1, pde-5, pgal-1, pqn-89, prhg-1, ptr-18, pugs-6, pxn-1, R02E12.12, R02E12.4, R02E4.2, R07B1.11, R11G10.3, R13H4.5, R13H4.7, rgs-7, rig-3,
sap-49, sep-1, ser-5, shw-1, slcf-2, slt-1, sphr-1, spv-1, srab-14, srab-4, srbc-18, srbc-19, srd-33, srd-49, srd-51, sre-23, srg-65, srg-9, srsx-6, srsy-2, srt-69, srv-7, srx-45, ssr-2, ssu-2,
stg-2, T05E7.4, T06F4.1, T13C2.2, T13H5.1, T14G11.4, T22F7.4, T25B2.2, T25F10.4, T26H10.6, tag-120, tag-322, tig-2, tmc-2, trp-1, tsp-11, ttll-11, twk-13, twk-3, twk-30, ugt-50, unc-58, unc-86, upp-1, W02B8.1,
W04C9.5, W04C9.8, W10G6.6, Y102E9.6, Y116A8B.4, Y38F1A.4, Y41D4B.24, Y43D4A.2, Y47G6A.13, Y48C3A.5, Y48G1BM.2, Y4C6B.2, Y51H4A.24, Y51H4A.25, Y53F4B.12, Y66D12A.24, Y73B6BL.270, Y73E7A.5, Y9D1A.1, ZC449.5, zig-10, ZK185.1, ZK353.10, ZK721.3

Identifier: WBbt:0004487
Parent terms: is a M2 neuron
